# Fnr iModulon

Organism: Bacillus subtilis 168
Source: iModulonDB, dataset modulome
Method: independent component analysis of an RNA expression compendium
Expression variance explained: 0.70%

Member genes:
- narI (BSU_37250): nitrate reductase (gamma subunit) [Energy production and conversion]
- narJ (BSU_37260): chaperone for the nitrate reductase (protein J) [Energy production and conversion]
- narH (BSU_37270): nitrate reductase (beta subunit) [Energy production and conversion]
- narG (BSU_37280): nitrate reductase (alpha subunit) [Energy production and conversion]
- arfM (BSU_37290): unknown
- narK (BSU_37320): nitrite extrusion protein
- sboA (BSU_37350): subtilosin A
- sboX (BSU_37360): bacteriocin-like product
- albF (BSU_37420): unknown
- albG (BSU_37430): unknown

Regulator: Fnr
Category: Misc. Metabolism
Overlap with the known regulon: precision 60%, recall 55%
